Organism: Gallus gallus
Source: miRDB v6.0
Method: targets predicted by MirTarget, scored from 50 to 100; a score above 80 is most likely real

Predicted targets, score 80 to 90 (61):
ADAMTS5, AFF1, ANKFY1, ANKRD9, ANO6, ARL4A, ARMH4, BACH1, BIRC2, BRD3, CACNA2D1, CLIP1, CNOT6, CSGALNACT2, CSPG4B, DACH1, DNAJC21, DPH5, ERBB4, FAR2, FARP2, FEM1C, IGDCC3, ITGB3BP, ITPK1,
JAML, KANK1, KLHL41, KSR1, LIN9, LOC101752260, LOC769510, LSM14A, LYPLA1, MANSC4, MAP3K9, MAST4, MIER3, MIF4GD, PANK4, PLPPR4, RASSF2, RB1CC1, RELN, RETREG3, RNF38, RPRD1B, SLC7A5, SNCAIP, SOS2,
SOX12, STAG1, STRN, SYNJ2BP, THAP1, TMEM47, TNFRSF13B, UBE2H, UQCC1, VPS26A, WISP2

Predicted targets, score 90 to 100 (25):
- KLF12 (Kruppel-like factor 12)
- PUM1 (pumilio RNA binding family member 1)
- LOC101749460 (interleukin-31 receptor subunit alpha-like)
- KDELR2 (KDEL endoplasmic reticulum protein retention receptor 2)
- CRHBP (corticotropin releasing hormone binding protein)
- AEBP2 (AE binding protein 2)
- TSPAN2 (tetraspanin 2)
- WWC1 (WW and C2 domain containing 1)
- DESI2 (desumoylating isopeptidase 2)
- PAPD5 (poly(A) RNA polymerase D5, non-canonical)
- CNRIP1 (cannabinoid receptor interacting protein 1)
- GTPBP1 (GTP binding protein 1)
- NFIB (nuclear factor I B)
- MAP3K13 (mitogen-activated protein kinase kinase kinase 13)
- KMT5B (lysine methyltransferase 5B)
- NSMF (NMDA receptor synaptonuclear signaling and neuronal migration factor)
- NEUROD1 (neuronal differentiation 1)
- JMJD6 (arginine demethylase and lysine hydroxylase)
- ZRANB1 (zinc finger RANBP2-type containing 1)
- THYN1 (thymocyte nuclear protein 1)
- KAT6B (lysine acetyltransferase 6B)
- ANKRD44 (ankyrin repeat domain 44)
- PPARGC1A (PPARG coactivator 1 alpha)
- ANKRD28 (ankyrin repeat domain 28)
- TJP1 (tight junction protein 1)

Transcript models since retired from RefSeq, score 80 or more (44):
NM_204666, XM_004938067, XM_004941098, XM_015275228, XM_015277147, XM_015277148, XM_015277149, XM_015277150, XM_015277151, XM_015277153, XM_015277154, XM_015277155, XM_015277156, XM_015277159, XM_015277581, XM_015278976, XM_015278977, XM_015278979, XM_015278981, XM_015280077, XM_015280079, XM_015280081, XM_015280082, XM_015281140, XM_015281142,
XM_015281735, XM_015281736, XM_015282693, XM_015282980, XM_015283456, XM_015286823, XM_015288201, XM_015288202, XM_015288302, XM_015288303, XM_015289059, XM_015292022, XM_015293591, XM_015294250, XM_015294808, XM_015296562, XM_015298224, XM_420549, XM_421038

microRNA: gga-miR-29b-2-5p
